Organism: Danio rerio
Source: FishEnrichr library GO Molecular Function 2018
Set type: genes annotated to a Gene Ontology molecular function

Genes (10):
- LOC101882338
- slc60a2b (solute carrier family 60 member 2b)
- slc60a1a (solute carrier family 60 member 1a)
- slc2a8 (solute carrier family 2 member 8)
- slc60a1b (solute carrier family 60 member 1b)
- slc2a6 (solute carrier family 2 member 6)
- slc2a13b (solute carrier family 2 member 13b)
- slc2a12 (solute carrier family 2 member 12)
- slc2a1a (solute carrier family 2 member 1a)
- slc2a10 (solute carrier family 2 member 10)

Gene list: hexose transmembrane transporter activity (GO:0015149)
